# mir-743

Organism: Mus musculus
Source: miEAA, miRBase Family precursor

microRNAs (5):
mmu-mir-201, mmu-mir-470, mmu-mir-743a, mmu-mir-743b, mmu-mir-871
